Organism: Homo sapiens
Source: Probes & Drugs

Targets (15):
- PKM (pyruvate kinase M1/2): biochemical pActivity 4.4
- G6PD (glucose-6-phosphate dehydrogenase): biochemical pActivity 4.87
- SKA: biochemical pActivity 5.95
- APOBEC3G (apolipoprotein B mRNA editing enzyme catalytic subunit 3G): biochemical pActivity 5.16
- FFP: biochemical pActivity 5.6
- ALDH1A1 (aldehyde dehydrogenase 1 family member A1): biochemical pActivity 7.15
- NPSR1 (neuropeptide S receptor 1): biochemical pActivity 4.6
- MAPT (microtubule associated protein tau): biochemical pActivity 4.75
- HPGD (15-hydroxyprostaglandin dehydrogenase): biochemical pActivity 6.5
- ALOX12 (arachidonate 12-lipoxygenase, 12S type): biochemical pActivity 5.1
- FBXO3 (F-box protein 3): biochemical pActivity 4.85
- RORC (RAR related orphan receptor C): biochemical pActivity 5.88
- AMPC: biochemical pActivity 4.5
- SRTA: biochemical pActivity 5.21
- FTL (ferritin light chain): biochemical pActivity 4.8

Compound: WAY-636045
